# [hydroxymethylglutaryl-CoA reductase (NADPH)] kinase activity

Organism: Rattus norvegicus
Source: Gene Ontology annotations
Aspect: molecular function
Evidence codes: EXP inferred from experiment; IEA electronic annotation

Catalysis of the reaction: [3-hydroxy-3-methylglutaryl-CoA reductase (NADPH)] + ATP = [3-hydroxy-3-methylglutaryl-CoA reductase (NADPH)] phosphate + ADP.

Genes annotated directly (2):
- Prkaa1 (protein kinase AMP-activated catalytic subunit alpha 1): enables, EXP PMID:2369897; EXP PMID:9029219; IEA
- Prkaa2 (protein kinase AMP-activated catalytic subunit alpha 2): enables, EXP PMID:2369897; EXP PMID:9029219; IEA

Identifier: GO:0047322
Parent terms: is a protein serine/threonine kinase activity
